Relations of Homo sapiens ADAMTS20 in MSigDB transcription factor motif sets, through Pathway Commons

ADAMTS20 has its expression controlled by TCF3.